Relations of Homo sapiens ERVMER34-1 in curated interaction databases, through Pathway Commons

ERVMER34-1 interacts with BTLA (BioGRID) [PMID 33961781]; FBXO2 (BioGRID) [PMID 33961781]; FBXO6 (BioGRID) [PMID 33961781]; HLA-G (BioGRID) [PMID 33961781]; LRRC32 (BioGRID) [PMID 33961781]; SDF2L1 (BioGRID) [PMID 33961781]; SFTPC (BioGRID) [PMID 33961781]; SLURP1 (BioGRID) [PMID 33961781]; TMEM106A (BioGRID) [PMID 33961781].